# GO0035774 positive regulation of insulin secretion involved in cellular response to glucose stimulus

Organism: Homo sapiens
Source: miEAA, miRWalk GO mature

microRNAs (19):
hsa-miR-18a-5p, hsa-miR-505-3p, hsa-miR-330-5p, hsa-miR-20b-5p, hsa-miR-33a-5p, hsa-miR-10b-5p, hsa-miR-92a-3p, hsa-miR-106b-3p, hsa-miR-335-5p, hsa-let-7b-5p, hsa-miR-199b-5p, hsa-miR-26b-5p, hsa-miR-138-5p, hsa-miR-98-5p, hsa-miR-186-5p, hsa-miR-519c-3p, hsa-miR-20a-5p, hsa-miR-107, hsa-miR-424-5p
